Organism: Mus musculus
Source: miEAA, GO Annotations indirect mature

microRNAs (19):
mmu-miR-1195, mmu-miR-1199-5p, mmu-miR-149-5p, mmu-miR-153-3p, mmu-miR-15a-5p, mmu-miR-17-5p, mmu-miR-181a-5p, mmu-miR-298-5p, mmu-miR-301b-3p, mmu-miR-3089-5p, mmu-miR-324-3p, mmu-miR-425-5p, mmu-miR-490-3p, mmu-miR-5135, mmu-miR-669d-5p, mmu-miR-671-5p, mmu-miR-709, mmu-miR-9-3p, mmu-miR-9-5p

microRNA set: membrane depolarization during cardiac muscle cell action potential (GO:0086012)
